# fatty acid elongation

Organism: Pseudomonas aeruginosa PAO1
Source: Gene Ontology annotations
Aspect: biological process
Evidence codes: IBA biological aspect of ancestor; IEA electronic annotation; ISS sequence or structural similarity

The elongation of a fatty acid chain by the sequential addition of two-carbon units.

Genes annotated directly (2):
- fabI (NADH-dependent enoyl-ACP reductase): involved in, ISS; IBA
- fabG (3-oxoacyl-[acyl-carrier-protein] reductase FabG): involved in, ISS; IBA; IEA

Genes annotated directly: involved in, IBA (9):
PA1827, PA4098, PA4148, PA4162, PA5521, PA5524, pqsD, speA, xylL

Identifier: GO:0030497
Parent terms: is a fatty acid biosynthetic process
